Organism: Homo sapiens
Source: Harmonizome dataset GeneRIF Biological Term Annotations
Set type: biological term
Association: gene-biological term associations from literature-supported statements describing functions of genes
Measurement: association by literature curation

Genes (19):
UBE2L3, RHOT1, SNCA, ZFHX3, WNT9A, ATP5IF1, SGCZ, TOMM40, PARK7, MAPT, TOMM70, CYLD, ARIH1, LRRK2, PINK1, PRKN, TOMM22, APC, PACRG

Gene set: park2
parkin RBR E3 ubiquitin protein ligase. The precise function of this gene is unknown; however, the encoded protein is a component of a multiprotein E3 ubiquitin ligase complex that mediates the targeting of substrate proteins for proteasomal degradation. Mutations in this gene are known to cause Parkinson disease and autosomal recessive juvenile Parkinson disease. Alternative splicing of this gene produces multiple transcript variants encoding distinct isoforms. Additional splice variants of this gene have been described but currently lack transcript support. [provided by RefSeq, Jul 2008] (NCBI Entrez Gene Database, 5071)
